Organism: Homo sapiens
Source: miEAA, miRBase Seed family mature

microRNAs (1):
- hsa-miR-1292-5p

microRNA set: GGGAACG
